# miR-218-5p

Organism: Homo sapiens
Source: TargetScan Human 7.2
Method: predicted from conserved seed matches in 3' UTRs; 8mer sites are usually the strongest, then 7mer-m8 and 7mer-A1

Predicted targets whose best site is 7mer-a1 (198):
ABI2 ADAM10 ADGRG6 ADO AGO1 AGO3 AMMECR1 ANK1 ANKRD27 ANKRD40 ATOSA BBX BSN CACUL1 CALM1 CBL CBX7 CCDC144A CCDC177 CCN2 CCNK CCP110 CDH2 CDH4 CHFR
CHL1 CLCN3 CNN1 CNOT2 CNTN1 CPEB2 CRTAP DAGLA DAZAP1 DIRAS1 DNAJC27 DPP9 EIF3J ELL2 ENSG00000111780 ERBB4 ERMP1 ETNK1 EXTL3 FAM20B FBXL2 FCHSD2 FGFR2 FLRT2 FOXP2
FRMD4B FRMD6 GABPA GALNT4 GATC GDI1 GNAI3 GNB1 GNPTG GOLT1B GRK3 GRM3 HECTD3 HMGB1 HRAS IDH3A INSIG1 JAKMIP2 KCNA1 KCND1 KCND2 KCNH5 KCNK2 KDM2A KDM3B
KHNYN KIF3C KLHDC8A KLHL13 KLHL18 KLHL23 KPNA4 KRTAP3-3 LGALSL LHX1 LMO7 LRRN1 MARK1 MBLAC2 MED1 MEMO1 MEPCE MOGAT3 MPPED2 MTF2 MTURN NAA15 NBEA NEXMIF NFATC1
NFE2L1 NMNAT3 NOL4L NUMBL NXT2 ORC5 OTX2 PAIP2 PCDH1 PDE3A PDZD4 PLCXD3 PLEKHG1 PLPP3 PLXNA2 PLXND1 POC1B-GALNT4 POLR2C POU3F2 POU3F3 PPP6C PROX1 PSD2 PTPRR PURA
PXN RAB1A RAPGEF2 RAPGEF4 RBBP7 RBM18 RBPJ REPS2 RHOQ RNF114 RPP25 SCN8A SETD7 SFXN5 SGSM1 SH3BP4 SH3KBP1 SH3RF1 SHC1 SHISA7 SHISA9 SKI SLAIN1 SLAIN2 SLC16A10
SLC22A23 SLC38A1 SLC6A6 SLF2 SNAPC5 SNCB SORBS1 SOX6 SPAG9 SPAST SREK1 SRSF10 SSH1 STK38 STYX SYT1 TAOK3 THOC2 THRB TLK2 TMEM127 TMEM184A TMTC2 TNIK TPM3
TRPC3 TSR1 UBE2G1 UBE2V2 UBE3A UBTD1 USP49 USP6 USP9X VSIG8 WDR26 WDR44 WDR55 XKR7 YPEL2 ZBTB20 ZBTB39 ZNF280C ZNF385A ZNF462 ZNF638 ZNF697 ZNFX1

Predicted targets whose best site is 7mer-m8 (453):
ABCD2, ABL2, ABLIM3, AC010441.1, ACO1, ADARB1, ADCY9, ADIPOR2, AFAP1L1, AFF1, AFF4, AGPAT3, AK4, AKIRIN1, AL626787.1, ALG6, ANKRD13B, ANKRD34A, ANKRD44, ANKS1B, AP1S2, AP2A1, APEX1, ARAF, ARHGAP17,
ARHGAP32, ARHGAP5, ARHGEF12, ARID4B, ARK2C, ARL3, ARL5B, ARRB1, ASPNAT, ASXL3, ATRN, ATRX, ATXN1, ATXN2, AZIN1, B3GAT2, BAHD1, BAZ2B, BCLAF3, BDP1, BICDL1, BIVM, BRCC3, BRPF3, C11orf87,
C1orf21, C1orf35, C6orf120, C9orf47, CA2, CAB39L, CABLES1, CACNB4, CALN1, CC2D1B, CCDC24, CDC42BPA, CDCA7L, CDK8, CDR1, CDS1, CELF5, CELF6, CENPB, CEP85L, CEP97, CGGBP1, CHD6, CHM, CHST8,
CLASP2, CLCN5, CLK3, CLNK, CLVS1, CNOT6L, CNOT7, COA1, COA5, COPS7B, CREBZF, CRKL, CSMD3, CTDSPL, CUL3, CYB5D1, DACH1, DBNDD1, DCBLD2, DCP2, DCUN1D4, DCX, DDX21, DDX5, DDX6,
DERL2, DESI2, DHX29, DIRAS2, DKK2, DKK3, DLG2, DLST, DNAAF9, DNAJA4, DNAJC13, DNAL1, DNMT3A, DPF1, DPY19L3, DUSP18, DYNC1I2, EFNB2, ENSG00000272822, EPB41L1, EPHA8, ERC2, ERGIC2, ERN1, EXOC5,
FAM13A, FAM171B, FAM78A, FAT3, FBRSL1, FGD4, FHL5, FHOD3, FIGN, FLRT3, FRMD4A, FRMPD4, FUT9, FYCO1, FZD4, GABRB3, GALNT1, GALNT13, GAN, GDAP2, GDE1, GET4, GFRA1, GHITM, GINS2,
GJA1, GLIPR2, GMEB1, GNA13, GNAO1, GPAM, GPD1L, GPR137C, GPR83, GRAMD4, GREM1, GRIA2, GRIK3, GRIP1, GSK3B, GSKIP, HCFC1, HCN4, HIC2, HIVEP1, HIVEP2, HIVEP3, HNRNPA1, HNRNPC, HOXA1,
HOXA10, HOXB3, HOXD10, HOXD4, HS3ST2, HYCC1, INTS6, IPMK, IRAG1, ISCA2, ISLR2, JAG1, JAKMIP3, JDP2, KANSL1, KCNB1, KCNC2, KCNE1, KCNQ4, KGD4, KIAA1549, KIF13A, KIT, KLF3, KLF9,
KLHDC10, KLHL25, KMT2A, KPNA1, KRIT1, L3MBTL4, LARP4B, LHFPL6, LHX4, LHX9, LIFR, LIN7A, LIPG, LMNB1, LNPEP, LPP, LRIG1, LRP1B, LRRC7, LRRFIP1, LYVE1, MAN2A1, MAPK1IP1L, MAPK8IP3, MARCHF4,
MARCKS, MARK2, MBD6, MBNL1, MCC, MECP2, MEF2D, MEGF9, METTL21A, METTL24, MINAR1, MPRIP, MSI2, MTHFSD, MVB12B, MYO16, NAGS, NDRG4, NEURL4, NFATC3, NFIA, NFIX, NR1D2, NRAS, NRXN1,
NRXN3, NSRP1, NUDT10, NUFIP2, NUMB, NXF1, ONECUT3, ORC2, OXSR1, PAG1, PAK3, PALM2, PALS2, PAN3, PARP8, PAX2, PCDH17, PCDH8, PCDH9, PCDHB16, PCLO, PCNP, PHF20, PHF6, PIAS1,
PIGH, PJVK, PLCG1, PLD5, PLEKHA3, PLGRKT, PLXDC2, PLXNA4, POLD3, POLH, POPDC1, PPARGC1A, PPIG, PPME1, PPP1CB, PPP1CC, PPP1R26, PPP2R2A, PPP4R3B, PRKAR2B, PRKCE, PRLR, PSD3, PSME4, PTP4A1,
PTPA, PTPN11, PTPRG, PTPRK, PTPRM, PTPRT, PTRH2, PUM1, PUM2, QSER1, RAB33B, RAB8B, RALGAPA2, RAP1GDS1, RARA, RASAL2, RASSF5, RBM47, RER1, RET, RIC3, RICTOR, RIMS3, RIMS4, RLIM,
RNF149, RNF19B, RNF220, RORA, RPP14, RPS6KA3, RPS6KA6, RPS6KB1, RPS9, RRP8, RSBN1, RUNX1T1, RYBP, RYK, SALL3, SAMD12, SAMD8, SAMTOR, SCN1A, SCRT2, SDC2, SEC14L1, SEMA5A, SEMA6A, SENP1,
SENP5, SERBP1, SERP1, SERPINI1, SESN3, SETBP1, SFMBT2, SGCD, SH3D19, SIAE, SKIL, SLC12A2, SLC18A2, SLC35F1, SLC39A1, SLC39A14, SLC6A17, SLIT2, SLITRK6, SMCHD1, SMG7, SMPD3, SMUG1, SMYD1, SNX12,
SOCS5, SOCS6, SOCS7, SOST, SOX5, SP1, SPOCK3, SPRED1, SRCIN1, SRP72, SRPX2, SSR1, ST18, ST8SIA5, STX1B, SYCE3, TAC1, TACC1, TBC1D12, TBX15, TCF20, TDP1, TENM3, TGIF2, THTPA,
TMED8, TMEM123, TMEM132B, TMEM156, TMEM163, TMEM33, TNFAIP1, TOX3, TP53INP2, TPCN1, TPD52, TRARG1, TRIO, TSPAN3, TSPAN9, TTC39C, TXLNG, UBE2E2, UBN2, UNC13A, USP31, USP34, USP45, VAMP7, VPS13B,
VSIG10, WASF3, WASL, WDR47, WIPI2, XKR4, XPO5, YEATS4, YIPF6, YWHAZ, YY1, ZBTB10, ZBTB16, ZBTB34, ZBTB41, ZDHHC2, ZDHHC23, ZDHHC8, ZFHX2, ZFP91, ZIC5, ZKSCAN1, ZMAT4, ZNF202, ZNF518B,
ZNF583, ZNF654, ZRANB1

Predicted targets whose best site is 8mer (451):
TMEM178A, KIF21B, NF2, SHISA6, DNAJC3, SCN2B, PGM2L1, SNTG1, KLHL29, MDGA1, CCDC6, HCN3, ACSL1, OTUB2, PHYH, SENP2, CACNA1I, TRIM9, RNF139, SIK2, DAAM1, PLCL2, PCDHA11, SLC16A14, NEUROD4,
LGR4, MAP3K2, WIPF2, TNC, AIF1L, GRM1, GPR85, VOPP1, TSHZ2, BCL11B, DBN1, FRZB, TRHDE, PPP2R2C, CASK, PKP4, ZDHHC18, PTPRA, PHC3, GSX2, CCDC88A, VASH2, ZFX, FLNC, PCDHA3,
SLC35B2, OBI1, KIRREL3, ROBO1, CREB1, AKAP19, ACTN1, VIRMA, TFAP2E, TANC2, SV2B, UGT8, PCDHA1, ONECUT2, SHC3, BMP5, SLC5A3, PCDHA5, TMEM25, ZC4H2, LDLRAD4, LMLN, DUSP5, GFPT1, KCNK15,
CSNK2A1, PDYN, LYSMD3, ZMIZ2, NAV3, GRIN2B, RAD52, GPR45, FCHO2, ZMIZ1, DCUN1D1, PCDHA8, COMMD8, SERINC5, LAMP2, MEF2C, GAPVD1, APH1B, TMEM150C, MSL2, WDR48, LYPD6B, ZWILCH, FUBP1, ZNF236,
TMX1, UBE2H, KCNT1, CILK1, ENSG00000258989, ATP8B4, LRCH1, FAM3C, KCNJ6, MDGA2, AJAP1, CLDN2, KAT8, PHAF1, CNNM2, UBE2J1, GDPD5, BCAT1, SH3GL1, RABEP1, SPRED2, SLC38A9, TP53INP1, HOOK1, STAM2,
PPP2R5A, SHC4, RIPOR2, RGS20, VWC2, ZBTB11, SSR3, EBF3, CCER2, ZNF609, EXD2, NECAB1, PHF24, PURB, GNAS, FAAP100, ITSN1, SORCS1, RNF152, EPHA5, SPI1, NPAS2, CACNA1G, TRMT9B, NHSL3,
SCAI, TMEM68, RAB6A, RGS17, NUP50, VAT1, PSMC2, RASSF2, HNRNPA3, EIF5A2, PCDHA10, BLTP3B, MYT1L, MBD5, SHOC2, PCDHAC1, PIEZO2, KCTD16, TCF4, DPF3, SLCO5A1, SOX11, CTNND2, SGCZ, KCNIP3,
SNTB2, PDE12, TBC1D8B, SV2A, BCL9, HS3ST3B1, SOCS3, HECTD2, CASKIN1, LRRC55, KLF12, MITF, SRGAP2, PCDHA4, MCF2, RAP1GAP, GOLGA7, KCNQ3, BMI1, FAM162B, TBX20, SERTAD4, SREK1IP1, CERT1, NUP42,
DCUN1D5, HLF, STXBP4, TCF19, RFFL, SLC45A3, NAB1, TCF12, ANKRD52, C5orf15, ADGRL3, KCTD9, SFMBT1, TEAD1, CPNE8, RANBP10, PCDHA9, TRMO, SNX13, GABRB2, GALNT3, PCGF2, KLHL11, SOCS4, MRGBP,
RNF38, JMY, ADGRL1, ENSG00000260007, RHOBTB1, HAPLN1, L3MBTL3, RUNX2, EBF1, USP32, C3orf70, B3GAT1, TUB, ADGRB3, RCBTB1, DOLPP1, INSYN2A, FAM81A, FOXN3, RABGAP1L, EPHA7, PCDHA2, FAM217B, PCDHA7, ABCG4,
NAPEPLD, GLCE, SHMT1, PCMTD2, ELOVL5, CADM2, MME, ROBO2, POMGNT1, MIDEAS, ZC3H12B, SPSB1, COL1A1, BIRC6, SEMA6B, ABRAXAS2, MTMR1, ST8SIA4, SATB2, LMO3, STEAP3, RELN, CAMKK2, SCAMP5, C7orf25,
TOB1, TAF11, PLXNC1, ZNF831, NACC1, ITM2C, AP3M1, RCOR1, RORB, MBNL2, CNTNAP2, LPCAT1, ENSG00000267618, SLK, SNX4, MOSPD1, VXN, FBXO28, MTMR12, DOCK9, UBR3, SKAP1, INHBB, RRP1B, KCNH1,
GNG4, SEPHS1, ADRB1, MLLT3, KCNK12, PCDHA6, CNTNAP5, UQCR10, COMMD3-BMI1, TSPAN5, PDE7A, EPS8, SASH1, NCAN, CDC73, MYORG, GPR153, KIF2A, ACSL6, RNF103, LCORL, SPECC1L, CCDC89, CDC20B, RTN3,
CYP7B1, ASIC1, SEC61A1, CBX8, SLC17A6, CBLB, GNAI2, PIK3C2A, CTNNA2, PDE8B, SUPT3H, RAB8A, INSYN2B, JADE2, SCRT1, LASP1, SLC24A4, NMT2, ELFN2, OTP, NPY1R, XRCC5, GAB2, PIK3R1, TTYH3,
PAX5, SYT13, ARPP19, CELF1, CTTNBP2NL, MYSM1, RAB30, ENSG00000267952, PBX2, KLF8, MALSU1, OTUD7B, KDM5A, BTG2, HPGD, TXNDC5, GNG3, FBXO41, ZEB2, PLPPR4, WNT2B, FGF12, RPA3, TRIP12, ASAP1,
ENSG00000249967, HP1BP3, TMEM151A, BPNT2, SLC25A16, HS6ST3, UBQLN2, ARF6, PHETA1, PRKG1, SLC6A1, NHLRC3, MINDY2, MIER3, MAGI2, NECTIN1, RNF41, RIMS1, SYNE1, KIAA0040, ELK4, C6orf62, GPRC5B, GRIK2, PRRG3,
PCDHA12, PPP4R2, CDC42SE2, ZFYVE26, TRIM71, MFHAS1, ETFBKMT, PCDHAC2, SNX18, FBN2, RIMBP2, DOCK7, STXBP1, DST, TMEM185B, KCNQ5, DPP6, POU2F1, MED12L, PDGFRA, SYNGR1, PEX5L, SYS1, GPR161, MED17,
ZXDA, BICD1, KCNN3, THSD7A, ELMO1, MID2, SERTAD2, GUCY1A2, CBX5, MAFG, TPBGL, NEBL, JADE1, BEND3, GPR63, LRIG3, PTCHD1, RCC1, PCDHA13, AHSA2P, EDEM1, SHANK2, IKZF1, RFX3, EGLN3,
FSBP
